Organism: Homo sapiens
Source: Enrichr library ARCHS4 IDG Coexp
Set type: genes whose expression correlates most with the named gene across public RNA-seq samples
Resource: http://amp.pharm.mssm.edu/archs4

Genes (299):
SLC45A4, NCF1, RP11-120K18.3, LGALS7, KRTDAP, MAPK13, VSIG8, LILRB3, EFHD2, WAS, LCE6A, KRTAP4-7, LCE2C, ITGAX, KRT32, RP11-206L10.2, SAP25, ABTB1, CYP4F3, SIGLEC5, KRTAP7-1, SLC46A2, ADGRE5, LIMK2, PRR9,
KPLCE, LRP10, LCE1B, PERP, KDM6B, AP5B1, RNF149, RHOV, CASP14, FBRS, ZDHHC18, SPI1, ARAP1, ATG2A, SPRR4, PSAPL1, HCK, RNF39, RASGRP4, ITPRIP, EVPL, NCF2, PNLIPRP3, KRT83, ARHGEF37,
LIPM, PGLYRP3, PLCB2, CSF3R, CEBPD, METRNL, MMP25, TCIRG1, ALOX12B, VASP, ACSL1, KRTAP5-10, RP1-229K20.5, RAPGEFL1, KRT28, SPINK5, MSRB1, KRTAP9-9, KRTAP4-12, PGLYRP4, TMEM79, DSC3, LCE2B, PHOSPHO1, KRTAP4-8,
PLA2G4E, KPRP, DSG1, LILRB2, RARA, SERPINB5, CSF2RB, KRTAP5-2, POF1B, SFN, KRTAP3-1, AADACL2, KRT14, FLG2, HCAR2, IVL, AWAT1, PKP3, DSC1, LORICRIN, CD207, EPHX3, ZBTB7B, KRTAP4-1, ARHGAP27,
ADGRE3, FAM157A, AC138035.3, FOXN1, PLBD1, DSP, RARG, ATG16L2, CDHR1, NCF1B, KRT33B, CSTA, KRTAP9-4, KRTAP5-7, TREM1, ADGRF4, SEC14L6, GRHL3, AC018755.18, HS3ST6, RP11-34P13.16, THEM5, LCE1C, TRAPPC14, BNIPL,
ASPRV1, AMPD2, HR, FPR1, KRT16, SACK1C, BCL6, KRT10, ALOX5, SBNO2, C5AR1, CALML3, AWAT2, CYTH4, KRTAP2-2, XPO6, CLEC12B, CMA1, KRTAP10-10, DMKN, SERPINB12, THEMIS2, CERS3, EHBP1L1, WFDC5,
KRTAP9-2, CEACAM3, CDSN, DNASE1L2, LIPN, PPL, KRTAP9-8, RP11-47G11.2, ABHD5, IL37, KRTAP10-7, NOD2, PLA2G2F, ALOXE3, CIDEA, CEBPB, SDR16C5, OVOL1, IL34, BCL3, PSORS1C2, KRTAP26-1, KRT74, KRTAP2-1, STK40,
SPRR1A, RDH12, TRIM29, PLEKHG3, KRT79, GJB5, DGAT2, CST6, KRT85, CLTB, ALDH3B2, KRTAP4-6, DPEP2, DHX34, FMNL1, RP4-669L17.8, KRTAP9-3, ANXA8L1, CTNNBIP1, LAD1, FAM25A, STAT6, ARHGAP9, C19orf38, SBSN,
SLC39A2, KRTAP4-9, C5orf46, RPTN, SMAP2, RXRA, CWH43, KRT82, LIPK, GJB4, SCEL, ELL, SACK1G, PLA2G4F, KRT25, SPRR1B, CARD18, MCL1, GRK2, OR52K3P, TCHH, RGL2, FGD3, LCE2A, FA2H,
RELT, R3HDM4, KRTAP4-3, KRTAP1-3, KRTAP5-8, GLT1D1, LRRC25, NCF1C, VSIR, ABCA7, CCDC88B, GJB3, PKP1, TREML3P, LY6D, SDR9C7, KRT1, IFFO2, IL1R2, IL36RN, ARRB2, ENDOU, ADGRG3, KRT27, KRT71,
KRTAP11-1, GJB6, ADAM8, SLC12A9, KRTAP1-1, LY6G6C, KRTAP16-1, TNFRSF10C, IL20RB, MXD1, AQP3, SLC10A6, ZNF750, ELOVL3, RP11-34P13.15, LRCH4, CALML5, NBEAL2, FABP9, MYO1F, KRTAP3-2, KRT2, NADK, KRT23, LYPD3,
CCL27, NCF4, KRT35, CYP4F22, KRT77, SULT2B1, NFAM1, KRTAP4-4, HAL, KRTAP1-5, KRT6B, KRT31, KRTAP8-1, DGAT2L6, ITPKC, PM20D1, ALOX15B, LCE2D, GMIP, KRTAP3-3, CAPNS2, SLURP1, YPEL3, SERPINA12

Gene set: KCNK7 IDG ionchannel ARCHS4 coexpression
